mmu-let-7f-1-3p
Mus musculus, RegNetwork

Targets (149):
- Ca10 (carbonic anhydrase 10)
- Nlgn1 (neuroligin 1)
- Smarcb1 (SWI/SNF related BAF chromatin remodeling complex subunit B1)
- Mitf (melanogenesis associated transcription factor)
- Bltp1 (bridge-like lipid transfer protein family member 1)
- Kif21a (kinesin family member 21A)
- Usp25 (ubiquitin specific peptidase 25)
- Rbm5 (RNA binding motif protein 5)
- Carmil3 (capping protein regulator and myosin 1 linker 3)
- Filip1l (filamin A interacting protein 1-like)
- Tut4 (terminal uridylyl transferase 4)
- Dcaf6 (DDB1 and CUL4 associated factor 6)
- Dclk3 (doublecortin-like kinase 3)
- Hat1 (histone aminotransferase 1)
- Rhot1 (ras homolog family member T1)
- Klhdc2 (kelch domain containing 2)
- Papolg (poly(A) polymerase gamma)
- F3 (coagulation factor III, tissue factor)
- Npy (neuropeptide Y)
- Arid4b (AT-rich interaction domain 4B)
- Dusp7 (dual specificity phosphatase 7)
- Ptpn12 (protein tyrosine phosphatase, non-receptor type 12)
- Dennd2b (DENN domain containing 2B)
- Wtap (WT1 associating protein)
- Bmal1 (basic helix-loop-helix ARNT like 1)
- Cnot6 (CCR4-NOT transcription complex, subunit 6)
- Adrb2 (adrenergic receptor, beta 2)
- Camta1 (calmodulin binding transcription activator 1)
- Olfml2b (olfactomedin-like 2B)
- Magi1 (membrane associated guanylate kinase, WW and PDZ domain containing 1)
- Marchf6 (membrane associated ring-CH-type finger 6)
- Rbbp7 (retinoblastoma binding protein 7, chromatin remodeling factor)
- Pds5b (PDS5 cohesin associated factor B)
- Scamp1 (secretory carrier membrane protein 1)
- Rnf34 (ring finger protein 34)
- Itga6 (integrin alpha 6)
- Ube3a (ubiquitin protein ligase E3A)
- Mycbp (MYC binding protein)
- Nr3c1 (nuclear receptor subfamily 3, group C, member 1)
- Mon2 (MON2 homolog, regulator of endosome to Golgi trafficking)
- Grm3 (glutamate receptor, metabotropic 3)
- Cry1 (cryptochrome circadian regulator 1)
- Pcdh19 (protocadherin 19)
- Asap2 (ArfGAP with SH3 domain, ankyrin repeat and PH domain 2)
- Clasp2 (CLIP associating protein 2)
- Zmym2 (zinc finger, MYM-type 2)
- Lrp6 (low density lipoprotein receptor-related protein 6)
- Prrc2a (proline-rich coiled-coil 2A)
- Cntn1 (contactin 1)
- Fam43a (family with sequence similarity 43, member A)
- Ubqln2 (ubiquilin 2)
- Fzd5 (frizzled class receptor 5)
- Zfp704 (zinc finger protein 704)
- Ripply2 (ripply transcriptional repressor 2)
- Fat3 (FAT atypical cadherin 3)
- Adgrb3 (adhesion G protein-coupled receptor B3)
- Ptpra (protein tyrosine phosphatase receptor type A)
- Bod1l (biorientation of chromosomes in cell division 1-like)
- Cul1 (cullin 1)
- Lmo7 (LIM domain only 7)
- Paxbp1 (PAX3 and PAX7 binding protein 1)
- Zbtb22 (zinc finger and BTB domain containing 22)
- Dcun1d4 (defective in cullin neddylation 1 domain containing 4)
- Crispld1 (cysteine-rich secretory protein LCCL domain containing 1)
- Hmgn2 (high mobility group nucleosomal binding domain 2)
- Epc1 (enhancer of polycomb homolog 1)
- Ube2f (ubiquitin-conjugating enzyme E2F (putative))
- Pdzrn3 (PDZ domain containing RING finger 3)
- Carmil1 (capping protein regulator and myosin 1 linker 1)
- Snai1 (snail family zinc finger 1)
- Paqr9 (progestin and adipoQ receptor family member IX)
- Ubr5 (ubiquitin protein ligase E3 component n-recognin 5)
- Sh3gl3 (SH3-domain GRB2-like 3)
- Abi1 (abl interactor 1)
- Rab33a (RAB33A, member RAS oncogene family)
- Jag2 (jagged 2)
- Dcaf1 (DDB1 and CUL4 associated factor 1)
- Fa2h (fatty acid 2-hydroxylase)
- Etl4 (enhancer trap locus 4)
- Tcf3 (transcription factor 3)
- Marcks (myristoylated alanine rich protein kinase C substrate)
- Ppp4r2 (protein phosphatase 4, regulatory subunit 2)
- Snx14 (sorting nexin 14)
- Gtf2i (general transcription factor II I)
- Akap9 (A kinase anchor protein 9)
- Fbxo34 (F-box protein 34)
- Slc38a1 (solute carrier family 38, member 1)
- Gas1 (growth arrest specific 1)
- Zfyve21 (zinc finger, FYVE domain containing 21)
- Hmgb2 (high mobility group box 2)
- Dock11 (dedicator of cytokinesis 11)
- Lgr4 (leucine-rich repeat-containing G protein-coupled receptor 4)
- Pik3r4 (phosphoinositide-3-kinase regulatory subunit 4)
- Nfkbia (nuclear factor of kappa light polypeptide gene enhancer in B cells inhibitor, alpha)
- Foxn2 (forkhead box N2)
- Yes1 (YES proto-oncogene 1, Src family tyrosine kinase)
- Mycn (Mycn proto-oncogene, bHLH transcription factor)
- Med6 (mediator complex subunit 6)
- Pnrc1 (proline-rich nuclear receptor coactivator 1)
- Arih1 (ariadne RBR E3 ubiquitin protein ligase 1)
- Cilk1 (ciliogenesis associated kinase 1)
- Tpm1 (tropomyosin 1, alpha)
- Rlf (rearranged L-myc fusion sequence)
- Btf3l4 (basic transcription factor 3-like 4)
- Opa1 (OPA1, mitochondrial dynamin like GTPase)
- Tmem39a (transmembrane protein 39a)
- ORF61
- Elovl7 (ELOVL fatty acid elongase 7)
- Hivep1 (human immunodeficiency virus type I enhancer binding protein 1)
- Pspc1 (paraspeckle protein 1)
- Gp1ba (glycoprotein 1b, alpha polypeptide)
- Tra2a (transformer 2 alpha)
- Cacna2d1 (calcium channel, voltage-dependent, alpha2/delta subunit 1)
- Map2k3 (mitogen-activated protein kinase kinase 3)
- Zmym6 (zinc finger, MYM-type 6)
- Tle1 (transducin-like enhancer of split 1)
- Tcf20 (transcription factor 20)
- Creld2 (cysteine-rich with EGF-like domains 2)
- Arfgef2 (ARF guanine nucleotide exchange factor 2)
- Tasor (transcription activation suppressor)
- Mark1 (MAP/microtubule affinity regulating kinase 1)
- Scx (scleraxis scleraxis bHLH transcription factor)
- Nasp (nuclear autoantigenic sperm protein (histone-binding))
- Atp6v1h (ATPase, H+ transporting, lysosomal V1 subunit H)
- Zfand3 (zinc finger, AN1-type domain 3)
- Zmym4 (zinc finger, MYM-type 4)
- Zfpm2 (zinc finger protein, multitype 2)
- Pum1 (pumilio RNA-binding family member 1)
- Cnksr3 (Cnksr family member 3)
- Spock3 (sparc/osteonectin, cwcv and kazal-like domains proteoglycan 3)
- Casp8ap2 (caspase 8 associated protein 2)
- BC024479
- Wac (WW domain containing adaptor with coiled-coil)
- Tshz3 (teashirt zinc finger family member 3)
- Slc18a2 (solute carrier family 18 (vesicular monoamine), member 2)
- Tsc22d2 (TSC22 domain family, member 2)
- Lrif1 (ligand dependent nuclear receptor interacting factor 1)
- Kbtbd2 (kelch repeat and BTB (POZ) domain containing 2)
- Ppp4r3b (protein phosphatase 4 regulatory subunit 3B)
- Fgf7 (fibroblast growth factor 7)
- D3Ertd751e (DNA segment, Chr 3, ERATO Doi 751, expressed)
- Eif4a1 (eukaryotic translation initiation factor 4A1)
- Fbxo38 (F-box protein 38)
- Id1 (inhibitor of DNA binding 1, HLH protein)
- Cpne2 (copine II)
- Pcdh8 (protocadherin 8)
- Dbc1
- Dmtf1 (cyclin D binding myb like transcription factor 1)
- Nfyb (nuclear transcription factor-Y beta)
